Organism: Mus musculus
Source: Mouse Genome Informatics, Mammalian Phenotype annotations of single-gene genotypes

Genes whose perturbation gives this phenotype (14):
- Efna1 (ephrin A1): Efna1<tm1Jinc>/Efna1<tm1Jinc> PMID:20960543
- Efnb2 (ephrin B2): Efnb2<tm1Henk>/Efnb2<tm1Henk> PMID:15223333
- Plce1 (phospholipase C, epsilon 1): Plce1<tm1Tkat>/Plce1<tm1Tkat> PMID:15743817
- Gja1 (gap junction protein, alpha 1): Gja1<W45X>/Gja1<W45X> PMID:15548583
- Hey2 (hairy/enhancer-of-split related with YRPW motif 2): Hey2<tm1Kkb>/Hey2<tm1Kkb> PMID:23288164
- Adam19 (ADAM metallopeptidase domain 19): Adam19<Gt(Betageo)1Bbl>/Adam19<Gt(Betageo)1Bbl> PMID:15936750
- Adamts19 (ADAM metallopeptidase with thrombospondin type 1 motif 19): Adamts19<tm4b(EUCOMM)Wtsi>/Adamts19<tm4b(EUCOMM)Wtsi> PMID:31844321; Adamts19<tm4a(EUCOMM)Wtsi>/Adamts19<tm4a(EUCOMM)Wtsi> PMID:31844321
- Hbegf (heparin-binding EGF-like growth factor): Hbegf<tm1.1Mek>/Hbegf<tm1.1Mek> PMID:12621152
- Galnt1 (polypeptide N-acetylgalactosaminyltransferase 1): Galnt1<tm1.1Jxm>/Galnt1<tm1.1Jxm> PMID:25615642
- Adam17 (a disintegrin and metallopeptidase domain 17): Adam17<tm1Imx>/Adam17<tm1Imx> PMID:15936750; Adam17<woe>/Adam17<woe> PMID:20194968
- Ackr3 (atypical chemokine receptor 3): Ackr3<tm1.1Twb>/Ackr3<tm1.1Twb> PMID:21246655
- Kras (Kras proto-oncogene, GTPase): Kras<tm4.1Bbd>/Kras<tm4.1Bbd> PMID:25359213
- Tnf (tumor necrosis factor): Tnf<Bpsm1>/Tnf<+> PMID:26195802
- Egfr (epidermal growth factor receptor): Egfr<wa2>/Egfr<wa2> PMID:10700187; Egfr<tm1Mag>/Egfr<wa2> PMID:10700187

Further genes annotated to more specific terms (15):
b2b1297Clo, Cyp26b1, Egr2, Foxc1, Gata4, Idua, Klf3, Nkx2-5, Notch1, Ntf3, Rbpj, Sos1, Tgfb2, Vgll4, Xlch

Phenotype: thick aortic valve
an increase in the ratio of the aortic valve wall thickness to the aortic wall thickness
Identifier: MP:0010594
Synonyms: TAV; thick aortic semi-lunar valve; thick aortic semilunar valve; thick left arterial valve; thick left semi-lunar valve; thick left semilunar valve
Parent terms: is a abnormal aortic valve morphology; is a thick semilunar valve
Child terms with annotated genes: thick aortic valve cusps (21)
